Disease: Meesmann corneal dystrophy
Species: Homo sapiens
Database: Orphanet rare diseases and associated genes
Description: Meesmann corneal dystrophy (MECD) is a rare form of superficial corneal dystrophy characterized by distinct tiny bubble-like, round-to-oval punctate bilateral opacities in the central corneal epithelium, and to a lesser extent in the peripheral cornea, with little impact on vision.
Identifier: ORPHA:98954
Parent terms: is a Genetic superficial corneal dystrophy; is a Superficial corneal dystrophy

Associated genes (2):
- KRT12 (keratin 12): disease-causing germline mutation(s), PMID:9171831
- KRT3 (keratin 3): disease-causing germline mutation(s), PMID:9171831
